GO term: ethanolamine kinase activity
Species: Caenorhabditis elegans
Database: Gene Ontology annotations
Description: Catalysis of the reaction: ATP + ethanolamine = ADP + 2 H+ + phosphoethanolamine.
Identifier: GO:0004305
Parent terms: is a kinase activity; is a phosphotransferase activity, alcohol group as acceptor
Aspect: molecular function
Evidence codes: EXP inferred from experiment; IBA biological aspect of ancestor; IEA electronic annotation

Genes annotated directly (2):
- cka-2 (Choline kinase A2): enables, EXP PMID:12758145; IEA; IBA
- ckc-1 (ethanolamine kinase): enables, IEA; IBA

Genes annotated directly: enables, IBA (5):
cka-1, ckb-1, ckb-2, ckb-3, ckb-4
